negative regulation of calcium ion import across plasma membrane
Candida dubliniensis CD36, Gene Ontology annotations

Any process that stops, prevents or reduces the frequency, rate or extent of calcium ion import across plasma membrane.

Identifier: GO:1905949
Synonyms: down regulation of calcium ion import across plasma membrane; down-regulation of calcium ion import across plasma membrane; downregulation of calcium ion import across plasma membrane
Parent terms: is a negative regulation of calcium ion import; is a negative regulation of calcium ion transmembrane transport; is a regulation of calcium ion import across plasma membrane
Regulates: negatively regulates calcium ion import across plasma membrane
Aspect: biological process
Evidence codes: IEA electronic annotation

Genes annotated directly (2):
- CD36_08190 (frequenin): acts upstream of or within, IEA
- CNA1: acts upstream of or within, IEA
